# regulation of vitamin D receptor signaling pathway

Organism: Macaca mulatta
Source: Gene Ontology annotations
Aspect: biological process
Evidence codes: IEA electronic annotation

Any process that modulates the frequency, rate or extent of vitamin D receptor signaling pathway activity.

Genes annotated directly (1):
- SNW1 (SNW domain containing 1): involved in, IEA

Further genes annotated to more specific terms (6):
- CYP27B1 (cytochrome P450 family 27 subfamily B member 1)
- KANK2 (KN motif and ankyrin repeat domains 2)
- MN1 (MN1 proto-oncogene, transcriptional regulator)
- RXRA (retinoid X receptor alpha)
- SNAI2 (snail family transcriptional repressor 2)
- VDR (vitamin D receptor)

Identifier: GO:0070562
Synonyms: regulation of VDR signaling pathway; regulation of vitamin D receptor signalling pathway
Parent terms: is a regulation of response to nutrient levels; is a regulation of intracellular signal transduction
Regulates: regulates vitamin D receptor signaling pathway
Child terms with annotated genes: negative regulation of vitamin D receptor signaling pathway (2); positive regulation of vitamin D receptor signaling pathway (5)
